Organism: Schizosaccharomyces pombe
Source: Gene Ontology annotations
Aspect: molecular function
Evidence codes: IBA biological aspect of ancestor

Genes annotated directly (2):
- ups1: enables, IBA
- ups2: enables, IBA

GO term: phosphatidic acid transfer activity
Removes a phosphatidic acid from a membrane or a monolayer lipid particle, transports it through the aqueous phase while protected in a hydrophobic pocket, and brings it to an acceptor membrane or lipid particle. Phosphatidic acid refers to a glycophospholipids with, in general, a saturated fatty acid bonded to carbon-1, an unsaturated fatty acid bonded to carbon-2, and a phosphate group bonded to carbon-3.
Identifier: GO:1990050
Synonyms: intermembrane PA transfer activity; phosphatidic acid carrier activity
Parent terms: is a phospholipid transfer activity
